Gene set: PI3K/AKT Signaling in Cancer
Species: Homo sapiens
Database: Harmonizome dataset Reactome Pathways 2014
Link: http://www.reactome.org/PathwayBrowser/#/R-HSA-2219528
Set type: pathway

Genes (100):
- AGO1 (argonaute RISC component 1)
- AGO2 (argonaute RISC catalytic component 2)
- AGO3 (argonaute RISC catalytic component 3)
- AGO4 (argonaute RISC component 4)
- AKT1 (AKT serine/threonine kinase 1)
- AKT1S1 (AKT1 substrate 1)
- AKT2 (AKT serine/threonine kinase 2)
- AKT3 (AKT serine/threonine kinase 3)
- BAD (BCL2 associated agonist of cell death)
- BTC (betacellulin)
- CASP9 (caspase 9)
- CD19 (CD19 molecule)
- CD28 (CD28 molecule)
- CD80 (CD80 molecule)
- CD86 (CD86 molecule)
- CDKN1A (cyclin dependent kinase inhibitor 1A)
- CDKN1B (cyclin dependent kinase inhibitor 1B)
- CHUK (component of inhibitor of nuclear factor kappa B kinase complex)
- CREB1 (cAMP responsive element binding protein 1)
- EGF (epidermal growth factor)
- EGFR (epidermal growth factor receptor)
- ERBB2 (erb-b2 receptor tyrosine kinase 2)
- ERBB3 (erb-b2 receptor tyrosine kinase 3)
- ERBB4 (erb-b2 receptor tyrosine kinase 4)
- EREG (epiregulin)
- FGF1 (fibroblast growth factor 1)
- FGF10 (fibroblast growth factor 10)
- FGF16 (fibroblast growth factor 16)
- FGF17 (fibroblast growth factor 17)
- FGF18 (fibroblast growth factor 18)
- FGF19 (fibroblast growth factor 19)
- FGF2 (fibroblast growth factor 2)
- FGF20 (fibroblast growth factor 20)
- FGF22 (fibroblast growth factor 22)
- FGF23 (fibroblast growth factor 23)
- FGF3 (fibroblast growth factor 3)
- FGF4 (fibroblast growth factor 4)
- FGF5 (fibroblast growth factor 5)
- FGF6 (fibroblast growth factor 6)
- FGF7 (fibroblast growth factor 7)
- FGF8 (fibroblast growth factor 8)
- FGF9 (fibroblast growth factor 9)
- FGFR1 (fibroblast growth factor receptor 1)
- FGFR2 (fibroblast growth factor receptor 2)
- FGFR3 (fibroblast growth factor receptor 3)
- FGFR4 (fibroblast growth factor receptor 4)
- FOXO1 (forkhead box O1)
- FOXO3 (forkhead box O3)
- FOXO4 (forkhead box O4)
- FRS2 (fibroblast growth factor receptor substrate 2)
- FYN (FYN proto-oncogene, Src family tyrosine kinase)
- GAB1 (GRB2 associated binding protein 1)
- GRB2 (growth factor receptor bound protein 2)
- GSK3A (glycogen synthase kinase 3 alpha)
- GSK3B (glycogen synthase kinase 3 beta)
- HBEGF (heparin binding EGF like growth factor)
- IRS1 (insulin receptor substrate 1)
- IRS2 (insulin receptor substrate 2)
- KIT (KIT proto-oncogene, receptor tyrosine kinase)
- KITLG (KIT ligand)
- KL (klotho)
- KLB (klotho beta)
- LCK (LCK proto-oncogene, Src family tyrosine kinase)
- MAPKAP1 (MAPK associated protein 1)
- MDM2 (MDM2 proto-oncogene)
- MIR26A1 (microRNA 26a-1)
- MIR26A2 (microRNA 26a-2)
- MLST8 (MTOR associated protein MLST8)
- MOV10 (Mov10 RNA helicase)
- MTOR (mechanistic target of rapamycin kinase)
- NR4A1 (nuclear receptor subfamily 4 group A member 1)
- NRG1 (neuregulin 1)
- NRG2 (neuregulin 2)
- NRG3 (neuregulin 3)
- NRG4 (neuregulin 4)
- PDGFA (platelet derived growth factor subunit A)
- PDGFB (platelet derived growth factor subunit B)
- PDGFRA (platelet derived growth factor receptor alpha)
- PDGFRB (platelet derived growth factor receptor beta)
- PDPK1 (3-phosphoinositide dependent protein kinase 1)
- PHLPP1 (PH domain and leucine rich repeat protein phosphatase 1)
- PHLPP2 (PH domain and leucine rich repeat protein phosphatase 2)
- PIK3CA (phosphatidylinositol-4,5-bisphosphate 3-kinase catalytic subunit alpha)
- PIK3CB (phosphatidylinositol-4,5-bisphosphate 3-kinase catalytic subunit beta)
- PIK3CD (phosphatidylinositol-4,5-bisphosphate 3-kinase catalytic subunit delta)
- PIK3R1 (phosphoinositide-3-kinase regulatory subunit 1)
- PIK3R2 (phosphoinositide-3-kinase regulatory subunit 2)
- PIK3R3 (phosphoinositide-3-kinase regulatory subunit 3)
- PTEN (phosphatase and tensin homolog)
- PTPN11 (protein tyrosine phosphatase non-receptor type 11)
- RICTOR (RPTOR independent companion of MTOR complex 2)
- RPS6KB2 (ribosomal protein S6 kinase B2)
- THEM4 (thioesterase superfamily member 4)
- TNRC6A (trinucleotide repeat containing adaptor 6A)
- TNRC6B (trinucleotide repeat containing adaptor 6B)
- TNRC6C (trinucleotide repeat containing adaptor 6C)
- TRAT1 (T cell receptor associated transmembrane adaptor 1)
- TRIB3 (tribbles pseudokinase 3)
- TSC2 (TSC complex subunit 2)
- VAV1 (vav guanine nucleotide exchange factor 1)
